Oxybuprocaine Action Pathway
Mus musculus, SMPDB, Enrichment Map gene sets

Identifier: SMP0000400
Note: members projected from human orthologs

Genes (25):
Grin2a, Scn1b, Pcsk2, Atp1a2, Pomc, Atp1b3, Drd1, Adra1a, Atp1a1, Atp1a3, Oprm1, Scn10a, Chrna4, Slc6a4, Slc6a3, Slc6a2, Chrnb2, Grin1, Atp1b2, Cacna1a, Cacnb1, Htr1a, Kcnd2, Atp1b1, Cacna2d2
